PHGDH deficiency
Rattus norvegicus, Alliance of Genome Resources disease annotations

A serine deficiency that has material basis in deficiency of phosphoglycerate dehydrogenase which results in a disruption of L-serine biosynthesis.

Identifier: DOID:0050722
Synonyms: PHGDHD; phosphoglycerate dehydrogenase deficiency
Parent terms: is a serine deficiency; is a microcephaly; is a visual epilepsy; is a carbohydrate metabolic disorder; is a Psychomotor Disorders
Evidence codes: IEA electronic annotation

Associated genes (1):
- Phgdh (phosphoglycerate dehydrogenase): implicated via orthology, IEA based on PHGDH (Hsa), Phgdh (Dme)
